AC084018.1
Homo sapiens, miEAA, NPInter mature

microRNAs (63):
- hsa-miR-106a-3p
- hsa-miR-1224-3p
- hsa-miR-1249-3p
- hsa-miR-125a-3p
- hsa-miR-125b-5p
- hsa-miR-127-5p
- hsa-miR-129-2-3p
- hsa-miR-129-5p
- hsa-miR-130a-3p
- hsa-miR-130b-3p
- hsa-miR-145-3p
- hsa-miR-149-3p
- hsa-miR-151a-3p
- hsa-miR-151b
- hsa-miR-152-3p
- hsa-miR-193b-3p
- hsa-miR-196b-3p
- hsa-miR-19b-1-5p
- hsa-miR-208a-3p
- hsa-miR-208b-3p
- hsa-miR-212-5p
- hsa-miR-216a-3p
- hsa-miR-22-3p
- hsa-miR-27b-3p
- hsa-miR-28-3p
- hsa-miR-296-3p
- hsa-miR-301a-3p
- hsa-miR-301b-3p
- hsa-miR-3064-3p
- hsa-miR-31-5p
- hsa-miR-3139
- hsa-miR-3184-3p
- hsa-miR-324-3p
- hsa-miR-328-3p
- hsa-miR-329-3p
- hsa-miR-338-3p
- hsa-miR-3529-5p
- hsa-miR-361-3p
- hsa-miR-362-5p
- hsa-miR-3666
- hsa-miR-3681-3p
- hsa-miR-370-3p
- hsa-miR-379-3p
- hsa-miR-4295
- hsa-miR-4319
- hsa-miR-4458
- hsa-miR-449a
- hsa-miR-449b-3p
- hsa-miR-4500
- hsa-miR-454-3p
- hsa-miR-491-3p
- hsa-miR-495-3p
- hsa-miR-5195-3p
- hsa-miR-543
- hsa-miR-5688
- hsa-miR-615-3p
- hsa-miR-6504-3p
- hsa-miR-665
- hsa-miR-6893-3p
- hsa-miR-708-3p
- hsa-miR-744-3p
- hsa-miR-760
- hsa-miR-9-5p
